Signature: Bone
Species: Homo sapiens
Database: GeneSigDB
Description: Table 2. Early differentiation genes: top 50 differentially expressed genes in comparison of CD19-enriched tonsil BCs and CD138-enriched tonsil PCs Quantitative gene expression (QGE) was defined as being at 1 of 5 levels. A gene was “?” if all the samples in the group had an absent absolute call (AC)  “+” when all samples had present AC and average difference call (AD) < 1000  “++” when all samples had present AC and AD between 1000 and 5000  “+++” when all samples had present AC and AD between 5000 and 10 000  and “++++” when all samples had present AC and AD > 10 000. Up-regulated LDGs (n = 7) in the tonsil BC to tonsil PC transition are listed first. A hierarchy in the listing of genes was established such that QGE (5 expression levels) increases from top to bottom and from left to right for up-regulated genes and increases from top to bottom and decreases from left to right for down-regulated genes. Although the expression patterns of bone marrow PCs were not used to derive the list of EDGs  the gene expression levels in these cells are provided for reference. Accession numbers are GenBank accession numbers corresponding to the Affymetrix GeneChip probe set for the given gene. Symbols are HUGO-approved gene symbols. TBCs indicates CD19-enriched tonsil BCs; TPCs  CD138-enriched tonsil PCs; BPCs  CD138-enriched bone marrow PCs.
Tissue: Bone Marrow
Study organism: Human
Platform: affy_HuGeneFL
Source paper: PMID 12393520, Table21

Genes (50):
ABCD3, BLK, BMI1, CASP10, CCNF, CCNG2, CD1C, CD1D, CDC20, CIITA, CSTF2, CXCR5, EED, EGR3, ELF1, ETS1, FOXM1, GBP1, HADHA, HRAS, HSPA13, ID3, IL4R, IRF4, ITGA6,
ITSN2, LIG1, LMNB1, LTB, Marrow_Zhan03_50genes_earlyDiff, MKNK1, MSH2, MYC, OGG1, PECAM1, RAE1, REL, RHOG, RHOH, RPA1, RUNX3, SLC7A6, SNRPC, SPI1, SPIB, TERF2, TNF, TRAF5, VCL, XBP1
